Organism: Homo sapiens
Source: Harmonizome dataset GWASdb SNP-Disease Associations
Set type: disease
Association: gene-disease associations by manual GWAS curation
Measurement: genetic association by data aggregation from genome-wide association and other genetic association studies

Genes (211):
MC1R, IRF4, NPRL3, BCL11A, OR51B5, FANCA, HBB, NOS1AP, UBQLNL, HBG1, OR51F1, CNOT1, UGT1A10, OR52I2, CEP85L, CSNK2A1, OR51E2, OR51I1, KCNQ1, RNF207, RRM1, STIM1, OR51B6, ATP1B1, HBBP1,
PCIF1, NAP1L4, SCN5A, CSMD1, EIF6, HBZ, SYT9, CT83, LIG3, TYR, WWOX, NRP1, BNC2, SOX5, AKAP6, RYR1, SLC26A9, COL17A1, OTUD3, FADS1, ESRRG, LMNTD2, RFX3, C18ORF21, TCL6,
DPT, TCF7L2, TMEM44, ARHGAP10, RAF1, PTPRG, FGF1, ADGRL3, RPRD1A, SLC4A4, PDE3A, MCC, CDH9, DYNC2H1, NCKAP1L, CNKSR3, TRPM7, ELMO1, IL5RA, CLDN15, TTN, AGTR2, LDLRAD3, SCAND3, EXT1,
PAIP2B, OSBPL6, KCNH2, PHEX, ST6GALNAC3, ZNF204P, RBMS3, PHACTR1, HYKK, SGCD, FBXL18, ABCB11, AHRR, PDZRN3, CNTNAP2, IFRD1, CCND2, DYSF, CDH26, PHF11, CLDN14, CLEC12B, CACNA2D2, HK2, CAMK1D,
ATP6V0A4, FOXP1, SCN11A, LDB2, THRB, NLGN4X, MARCHF1, SLC8A3, ROS1, PLEKHG1, ADAMTSL1, PRKCE, FGF14, GNAL, MBP, TDP2, CREBBP, SRGAP1, BMPR1A, NME7, NUAK1, MAP2K5, DNAJC7, UNC13C, IL17RD,
FRMD6, SEMA5A, SHISA9, DSCAM, TMEM233, ARMC2, NCOA2, SYCE3, PRMT8, NCAM2, ARHGEF3, CNTN4, APCDD1L, SPRED3, SNX29, CTNNA3, DRD2, CDH13, KCNB2, PLPP3, MED27, NKX2-5, PAX8, INTS13, USP43,
CALCR, RAD51B, SVIL, DAB1, SCARA3, DPYD, SLC24A2, RNF220, EPB41L4A, JAKMIP1, KLHL33, AJAP1, SLC35F3, PACSIN1, MCTP2, SEZ6L, UROC1, LOC145845, CSGALNACT1, BMERB1, NELL1, C14orf132, CDKN2B-AS1, ROBO2, PPP6R1,
XDH, LOC643542, CHN2, PPARD, KCNK1, ERBB4, PLCG2, ACAN, TUSC3, CDHR5, MPZL1, LINC02873, SPATA17, LHFPL3, RASSF8, CDH18, TMEM258, GLRX3, PSORS1C3, DCDC2, COL25A1, KCNIP4, FHIT, LIN7A, FADS2,
CORIN, C11orf21, USP31, TCEA3, LPP, CDKAL1, SLC6A5, SLC9A9, ASTN1, NFATC2, LYRM4

Gene set: autosomal genetic disease
A monogenic disease that is caused by a mutation in a single gene on one of the non-sex chromosomes. (Human Disease Ontology, DOID_0050739)
Link: http://jjwanglab.org/gwasdb/gwasdb2/gwasdb2/go_trait/DOID:0050739
